# positive regulation of fat cell differentiation

Organism: Xenopus laevis
Source: Gene Ontology annotations
Aspect: biological process
Evidence codes: IEA electronic annotation

Any process that activates or increases the frequency, rate or extent of adipocyte differentiation.

Genes annotated directly (2):
- syap1.L (synapse associated protein 1 L homeolog): acts upstream of or within, IEA
- syap1.S (synapse associated protein 1 S homeolog): acts upstream of or within, IEA

Further genes annotated to more specific terms (1):
metrnl.L

Identifier: GO:0045600
Synonyms: positive regulation of adipocyte cell differentiation; positive regulation of adipocyte differentiation; up regulation of fat cell differentiation; up-regulation of fat cell differentiation; upregulation of fat cell differentiation
Parent terms: is a positive regulation of cell differentiation; is a regulation of fat cell differentiation
Regulates: positively regulates fat cell differentiation
Child terms with annotated genes: positive regulation of brown fat cell differentiation (1)
